Organism: Mus musculus
Source: miEAA, miRWalk GO mature

microRNAs (7):
mmu-miR-125b-5p, mmu-miR-297a-5p, mmu-miR-30a-5p, mmu-miR-30b-5p, mmu-miR-30c-5p, mmu-miR-30d-5p, mmu-miR-30e-5p

microRNA set: GO0060972 left right pattern formation
